Organism: Caenorhabditis elegans
Source: WormEnrichr library Coexpression Predicted GO Molecular Function 2018
Set type: genes predicted for the term from their co-expression with genes already linked to it

Genes (101):
- ani-1 (Anillin-like protein 1)
- apc-1 (Anaphase-promoting complex subunit 1)
- apc-17 (Anaphase-promoting complex subunit 1)
- athp-2 (Bromodomain adjacent to zinc finger domain protein 1A)
- atl-1 (Serine/threonine-protein kinase ATR;non-specific serine/threonine protein kinase)
- atm-1 (Serine/threonine-protein kinase ATM)
- bmk-1 (Kinesin-like protein)
- cacn-1 (Splicing factor Cactin)
- cdk-11.1 (Cyclin-dependent kinase 11.1)
- cep-1 (Transcription factor cep-1)
- cku-70 (Ku domain-containing protein)
- cpsf-1 (Cleavage/polyadenylation specificity factor A subunit C-terminal domain-containing protein;putative cleavage and polyadenylation specificity factor subunit 1)
- ctr-9 (RNA polymerase-associated protein CTR9)
- cyk-4 (Rac GTPase-activating protein 1)
- dcr-1 (Death-promoting deoxyribonuclease)
- dhc-1 (Dynein heavy chain, cytoplasmic)
- dna-2 (DNA replication ATP-dependent helicase/nuclease DNA2)
- dog-1 (Helicase ATP-binding domain-containing protein)
- drh-3 (Helicase ATP-binding domain-containing protein)
- drp-1 (Dynamin-1-like protein drp-1)
- ego-1 (RNA-directed RNA polymerase)
- elpc-1 (Elongator complex protein 1)
- eri-1 (3'-5' exonuclease eri-1)
- F55A11.4 (EF-hand domain-containing protein)
- fan-1 (Fanconi-associated nuclease;Fanconi-associated nuclease 1 homolog)
- fcd-2 (FANCD2)
- fnci-1 (FANCI helical domain-containing protein)
- gcn-2 (Eukaryotic translation initiation factor 2-alpha kinase gcn-2)
- glh-3 (ATP-dependent RNA helicase glh-3)
- glp-1 (glp-1/Notch intracellular domain)
- H35B03.2 (Ribonuclease P protein subunit p30)
- him-1 (Structural maintenance of chromosomes protein 1)
- hira-1 (Protein HIRA;Protein HIRA-like C-terminal domain-containing protein)
- icp-1 (Inner centromere protein ARK-binding domain-containing protein)
- imb-2 (Importin N-terminal domain-containing protein)
- imb-3 (Importin N-terminal domain-containing protein)
- ipla-3 (Phospholipase A(2);phospholipase A2)
- klp-19 (Kinesin-like protein klp-19)
- knl-1 (Outer kinetochore KNL1 complex subunit knl-1)
- let-363 (Target of rapamycin homolog)
- let-716 (rRNA biogenesis protein RRP5)
- lex-1 (Tat-binding homolog 7)
- lin-35 (Retinoblastoma-like protein homolog lin-35)
- mcm-10 (Protein MCM10 homolog)
- mes-4 (Histone-lysine N-methyltransferase mes-4)
- met-2 (Histone-lysine N-methyltransferase met-2)
- mog-1 (putative pre-mRNA-splicing factor ATP-dependent RNA helicase mog-1)
- mog-7 (GCF C-terminal domain-containing protein)
- mre-11 (Double-strand break repair protein mre-11)
- msh-2 (DNA mismatch repair proteins mutS family domain-containing protein)
- msh-5 (MutS protein homolog 5)
- msh-6 (DNA mismatch repair protein)
- mtk-1 (Protein kinase domain-containing protein)
- mtr-4 (mRNA transport homolog 4)
- mut-7 (Exonuclease mut-7)
- nfi-1 (Nuclear factor I family protein)
- nmy-2 (Myosin-11)
- npp-10 (Nuclear pore complex protein Nup98)
- npp-14 (Nuclear pore complex protein 14)
- parg-1 (Poly(ADP-ribose) glycohydrolase 1;poly(ADP-ribose) glycohydrolase)
- pash-1 (DRBM domain-containing protein)
- pig-1 (Maternal embryonic leucine zipper kinase)
- plk-1 (Serine/threonine-protein kinase plk-1)
- pold-1 (DNA polymerase delta catalytic subunit)
- pole-1 (DNA polymerase epsilon catalytic subunit)
- polq-1 (DNA polymerase theta)
- prp-8 (Pre-mRNA-splicing factor 8 homolog)
- rad-50 (DNA repair protein rad-50;Zinc-hook domain-containing protein)
- rcor-1 (REST corepressor rcor-1)
- rcq-5 (ATP-dependent DNA helicase)
- rfc-1 (Replication factor C subunit 1)
- rgr-1 (Mediator of RNA polymerase II transcription subunit 14)
- rha-1 (ATP-dependent RNA helicase A;RNA helicase)
- rpa-1 (putative replication factor A 73 kDa subunit)
- rpb-2 (DNA-directed RNA polymerase II subunit RPB2)
- rpc-1 (DNA-directed RNA polymerase subunit)
- rrf-1 (RNA-directed RNA polymerase)
- rrf-3 (RNA-directed RNA polymerase)
- rtel-1 (Regulator of telomere elongation helicase 1 homolog)
- scc-1 (Sister chromatid cohesion protein 1)
- scc-3 (Cohesin subunit scc-3)
- sep-1 (Separin homolog sep-1)
- sftb-1 (Splicing factor 3B subunit 1 domain-containing protein)
- sin-3 (Paired amphipathic helix protein sin-3)
- smgl-2 (ATP-dependent RNA helicase DHX34)
- spd-2 (Spindle-defective protein 2)
- swsn-2.2 (SWI/SNF chromatin-remodeling accessory subunit 2)
- T16G12.6 (Exportin-T)
- taf-1 (Bromo domain-containing protein;Transcription initiation factor TFIID subunit 1)
- teg-4 (Splicing factor 3B subunit 3)
- thoc-2 (THO complex subunit 2)
- tim-1 (Protein timeless homolog)
- toe-1 (HEAT repeat-containing protein 1 homolog)
- trr-1 (Transcription-associated protein 1)
- ubr-4 (UBR-type domain-containing protein)
- wrn-1 (ATP-dependent helicase wrn-1)
- xpg-1 (XPG (Xeroderma Pigmentosum group G) DNA repair gene homolog)
- ythc-2 (putative ATP-dependent RNA helicase spindle-E)
- zen-4 (Kinesin-like protein)
- ZK632.2 (uncharacterized protein)
- zyg-9 (Zygote defective protein 9)

Gene list: ATP-dependent 3'-5' RNA helicase activity (GO:0034459)
